microRNA set: NONHSAG002028
Species: Homo sapiens
Database: miEAA, NPInter precursor

microRNAs (5):
- hsa-mir-448
- hsa-mir-122
- hsa-mir-206
- hsa-mir-320a
- hsa-mir-216b
